Phenotype: A1-7 lateral transverse muscle 2
Species: Drosophila melanogaster
Database: FlyBase phenotype annotations (phenotypic class, or the anatomical structure affected)
Description: The second anterior-most of the lateral transverse muscles in each of embryonic/larval abdominal segments 1-7.
Identifier: FBbt:00058454
Synonyms: A1-7 LT2; A1-7 pet2; A1-7 pleural external transverse 2
Parent terms: is a A1-7 lateral transverse muscle; is a lateral transverse muscle 2
Child terms with annotated genes: muscle cell of A1-7 lateral transverse muscle 2 (5); abdominal 1 lateral transverse muscle 2 (3); abdominal 2 lateral transverse muscle 2 (4); abdominal 3 lateral transverse muscle 2 (4); abdominal 4 lateral transverse muscle 2 (4); abdominal 5 lateral transverse muscle 2 (4); abdominal 6 lateral transverse muscle 2 (4); abdominal 7 lateral transverse muscle 2 (4)

Genes whose perturbation gives this phenotype (1):
- form3 (formin 3): form3<F958> (larval stage) PMID:40084430

Further genes annotated to more specific terms (5):
- ap (apterous)
- cdm (cadmus)
- Dr (Drop)
- drl (derailed)
- insc (inscuteable)
